Gene set: PMC5549800 F6
Species: Homo sapiens
Database: Enrichr library PFOCR Pathways 2023
Study: PMC5549800
Set type: genes read from a pathway figure of a published paper
Resource: https://pfocr.wikipathways.org/

Genes (10):
RPS6, TSC1, ELF3, PDK1, MTOR, DDIT4, PCX, RHEB, TSC2, PC
